Organism: Xenopus laevis
Source: Xenbase phenotype annotations

Genes whose perturbation gives this phenotype (2):
- nav2.L (neuron navigator 2 L homeolog): CRISPR PMID:38152138
- nav2.S (neuron navigator 2 S homeolog): CRISPR PMID:38152138

Phenotype: abnormal cloaca morphology
Any unspecified morphological anomaly of the cloaca, such as, for example, abnormal shape or colour.
Identifier: XPO:0102115
Synonyms: abnormal morphology of cloaca
